Severe beta thalassemia
Homo sapiens, Enrichr library DisGeNET

Set type: genes associated with a disease
Resource: https://www.disgenet.org

Genes (9):
RNGTT, HBA1, HBA2, ITGA2B, HBG1, SCLT1, CSF3, NTF6B, HBB
